Organism: Homo sapiens
Source: Enrichr library lncHUB lncRNA Co-Expression
Set type: genes whose expression correlates most with the named gene across public RNA-seq samples
Resource: https://amp.pharm.mssm.edu/lnchub/

Genes (100):
ALX1, ANGPTL7, ANKS1A, ANXA5, AP1S2, ASB9, B3GALT1, BFSP1, BTN2A2, C1QTNF3, C8orf48, CCDC179, CCDC50, CDH19, CHL1, CORO2B, CSAG1, CT55, DLX2, EDNRB, EFCAB9, ETV5, EXTL1, EYA1, F2R,
FAM167B, FAM78B, FARP2, FMN1, FOXD3, GABRR1, GNG7, GPR37, H2BW1, HMCN1, HOXD13, IFI16, IGSF11, ITIH6, KCTD15, KIF17, LOXL4, LRRN4CL, MAGEA12, MAGEC1, MAGEC2, MCAM, MCOLN3, MEGF10, MIA,
MIA-RAB4B, MMP17, MOK, MOXD1, MYO5A, NELL1, NFATC2, OPN1SW, OR2F1, PAGE5, PCDH7, PDE3B, PINX1, PKNOX2, PLOD3, PRAME, PRKG2, PTPRJ, PYROXD2, REM1, RGS20, RHOJ, RLBP1, RNF175, S100B,
SCFD2, SDCBP, SEMA3D, SERPINE2, SH3KBP1, SLC24A5, SLC35B4, SOX10, SOX5, SPATS1, SPRY2, SPRY4, ST3GAL6, STK10, STK32A, TAAR8, TAAR9, TBXA2R, TEKT5, TGDS, TMEM229B, TRIB2, TRIM51, ZC3H13, ZNF106

Gene list: LINC00972
